Set: frameshift
Species: Homo sapiens
Database: Harmonizome dataset GeneRIF Biological Term Annotations
Set type: biological term
Association: gene-biological term associations from literature-supported statements describing functions of genes
Measurement: association by literature curation

Genes (371):
AAAS, ABCA1, ABCA12, ABCA4, ABCD1, ABCG2, ACVR2A, ACVRL1, ADAMTS13, ADAR, ADIPOQ, AGO2, AIMP1, AIP, AKR1D1, ALAS1, ALDH18A1, ALS2, AMELX, APAF1, APC, APOA1, APP, AQP2, AR,
ARSA, ARSB, ARX, ASPM, ASXL1, ATL1, ATM, ATP13A2, ATP2A2, ATP6V1B1, ATP7A, ATP7B, AXIN2, BAX, BBS4, BEST1, BLM, BMPR1A, BMPR2, BRCA1, BRCA2, CACNA1F, CAPN3, CASP1, CASP5,
CASP8, CASP8AP2, CAV1, CCND1, CCR5, CDC73, CDH1, CDKN1B, CEP290, CFTR, CHD7, CHM, CHRM3, CHRNA1, CHRNB1, CHRND, CHST3, CHST6, CLCN5, CNTN2, CNTNAP2, COL10A1, COL1A1, COL4A3, COL4A5,
COLQ, CPOX, CPT2, CRP, CRX, CTCF, CTSC, CTSK, CUL7, CX3CR1, CXCL12, CYLD, CYP19A1, CYP1B1, CYP21A2, CYP7B1, DCN, DMD, DOCK8, DRC2, DSG4, DSPP, DYSF, ECM1, EDAR,
EGLN1, EIF2AK3, ELAC2, EP300, EPOR, ERCC4, ERG, ESCO2, ESPN, EXO1, EXT1, F10, F11, F12, F2, F8, FANCG, FBN1, FCN3, FGA, FGF14, FH, FKTN, FLCN, FLT1,
FOXC2, FOXL2, FRAS1, FRMD7, FUS, GAA, GABRG2, GATA3, GATM, GCH1, GDAP1, GHRL, GJA1, GJB1, GJB4, GJC2, GLI2, GNAQ, GNPTAB, GNRH1, GNS, GP1BA, GPC3, GPSM2, GRHL2,
GRN, HAND1, HAX1, HBA1, HBA2, HBB, HESX1, HGD, HGSNAT, HLA-A, HMBS, HNF1B, HPGD, HPRT1, HPSE2, HSD3B7, IDS, IFNGR1, IGHMBP2, IKBKG, ITGA2B, ITPA, JAG1, JAK2, KCNH2,
KCNK18, KCNQ2, KCNV2, KLHL41, KMT2C, KRIT1, KRT14, LAMB3, LAMP2, LDLR, LEP, LEPR, LIPA, LIPH, LMNA, LMX1B, LRTOMT, MBD4, MC2R, MECP2, MEN1, MEOX1, MERTK, MFRP, MICA,
MLH1, MLH3, MNX1, MPZ, MSH2, MSH3, MT-CO1, MTM1, MUC1, MVK, MYBPC2, MYBPC3, MYH2, MYO6, NEK2, NF1, NF2, NHS, NKX2-1, NOD2, NOG, NOTCH2, NPM1, NPPA, NR0B1,
NR3C2, NTRK1, NYX, OAT, OFD1, P2RX5, P2RY12, PALB2, PANK2, PAX2, PAX6, PAX9, PC, PCDH19, PDGFRA, PDS5B, PDX1, PEG10, PHOX2B, PIGA, PITX2, PKD1, PKLR, PLIN1, PMP22,
PMS2, PNMA3, POLL, POR, POU3F4, PQBP1, PRDM2, PRKAR1A, PRKDC, PRKRA, PROK2, PROP1, PROS1, PRPH2, PRRT2, PSEN1, PSEN2, PTCH2, PTEN, PTPN13, RAD21, RAI1, RAPSN, RB1, RBFOX1,
RBFOX3, RET, ROBO1, ROBO2, RP2, RPGR, RS1, RUBCN, RUNX1, RUNX2, SACS, SART3, SCN1A, SCNN1B, SDHB, SERPINC1, SERPINF1, SERPINF2, SERPING1, SETBP1, SF3B1, SGCE, SGO1, SIL1, SKIC2,
SLC12A3, SLC16A1, SLC22A5, SLC25A4, SLC26A4, SLC29A3, SLC45A2, SLC46A1, SLC6A5, SLC6A8, SMAD3, SMAD4, SMARCC2, SMC2, SMPD1, SOX10, SOX9, SPART, SPAST, SPG11, SPG21, SPINK5, SRD5A2, SRD5A3, SSH1,
STAG3, STAT5B, STK11, TARBP2, TAT, TCF7L2, TCOF1, TECTA, TET2, TGFBR2, THAP1, THRA, TINF2, TMEM158, TNRC6A, TP53, TP63, TPK1, TRAPPC2, TRIM37, TRPM6, TSC1, TSPY1, TWIST2, TXNL4A,
TYMP, TYR, UBB, UBE3A, UGT1A1, UOX, USH1G, USH2A, UVRAG, VEGFA, VHL, VPS13A, VPS35, VWF, WDR62, WT1, XPA, ZEB1, ZEB2, ZIC2, ZP1
